Factor: KMT2C (lysine methyltransferase 2C) (part 2 of 4)
Species: Homo sapiens
Database: GTRD 20.06
Method: at least one ChIP-seq meta-cluster of the factor in the promoter, -1000 to +100 bp from the transcription start site

Bound genes, continued:
EMILIN2, EML1, EML2, EML2-AS1, EML3, EML6, EMP1, EMP2, EMP3, ENAH, ENC1, ENDOG, ENDOU, ENDOV, ENKD1, ENKUR, ENO1, ENO1-AS1, ENO3, ENO4, ENOPH1, ENOSF1, ENOX2, ENPP3, ENSA,
ENSG00000004866, ENSG00000064489, ENSG00000111671, ENSG00000115239, ENSG00000116957, ENSG00000120709, ENSG00000124593, ENSG00000130703, ENSG00000132204, ENSG00000133961, ENSG00000140650, ENSG00000141858, ENSG00000144455, ENSG00000144785, ENSG00000145391, ENSG00000146147, ENSG00000151327, ENSG00000154874, ENSG00000156273, ENSG00000158169, ENSG00000158747, ENSG00000159216, ENSG00000159239, ENSG00000163156, ENSG00000164053,
ENSG00000165121, ENSG00000166104, ENSG00000166272, ENSG00000167774, ENSG00000168852, ENSG00000169093, ENSG00000170919, ENSG00000174840, ENSG00000176700, ENSG00000176912, ENSG00000177337, ENSG00000177822, ENSG00000178636, ENSG00000178882, ENSG00000180071, ENSG00000180385, ENSG00000181222, ENSG00000186301, ENSG00000186854, ENSG00000187695, ENSG00000188185, ENSG00000188223, ENSG00000188365, ENSG00000196096, ENSG00000196295,
ENSG00000196605, ENSG00000196741, ENSG00000196933, ENSG00000196951, ENSG00000197099, ENSG00000197182, ENSG00000197536, ENSG00000197912, ENSG00000198106, ENSG00000198948, ENSG00000203441, ENSG00000203497, ENSG00000203546, ENSG00000203706, ENSG00000203804, ENSG00000204055, ENSG00000204060, ENSG00000204860, ENSG00000205464, ENSG00000205534, ENSG00000205622, ENSG00000205794, ENSG00000206120, ENSG00000206145, ENSG00000206417,
ENSG00000206828, ENSG00000212127, ENSG00000213160, ENSG00000213297, ENSG00000213904, ENSG00000213997, ENSG00000213999, ENSG00000214347, ENSG00000214439, ENSG00000214900, ENSG00000215067, ENSG00000215154, ENSG00000215158, ENSG00000215296, ENSG00000215447, ENSG00000215483, ENSG00000215790, ENSG00000215878, ENSG00000216519, ENSG00000219993, ENSG00000220347, ENSG00000221031, ENSG00000221990, ENSG00000223396, ENSG00000223398,
ENSG00000223485, ENSG00000223546, ENSG00000223653, ENSG00000223725, ENSG00000223734, ENSG00000223745, ENSG00000223768, ENSG00000223774, ENSG00000223935, ENSG00000224032, ENSG00000224043, ENSG00000224157, ENSG00000224311, ENSG00000224358, ENSG00000224459, ENSG00000224467, ENSG00000224505, ENSG00000224614, ENSG00000224671, ENSG00000224758, ENSG00000224786, ENSG00000225039, ENSG00000225046, ENSG00000225216, ENSG00000225365,
ENSG00000225442, ENSG00000225506, ENSG00000225511, ENSG00000225521, ENSG00000225580, ENSG00000225642, ENSG00000225727, ENSG00000225760, ENSG00000225806, ENSG00000225871, ENSG00000225880, ENSG00000225931, ENSG00000225940, ENSG00000225975, ENSG00000226133, ENSG00000226193, ENSG00000226200, ENSG00000226239, ENSG00000226386, ENSG00000226419, ENSG00000226472, ENSG00000226570, ENSG00000226652, ENSG00000226803, ENSG00000226819,
ENSG00000226853, ENSG00000226944, ENSG00000227036, ENSG00000227110, ENSG00000227177, ENSG00000227398, ENSG00000227406, ENSG00000227486, ENSG00000227492, ENSG00000227540, ENSG00000227589, ENSG00000227634, ENSG00000227702, ENSG00000227910, ENSG00000227938, ENSG00000228015, ENSG00000228043, ENSG00000228141, ENSG00000228144, ENSG00000228175, ENSG00000228201, ENSG00000228236, ENSG00000228242, ENSG00000228265, ENSG00000228274,
ENSG00000228288, ENSG00000228323, ENSG00000228327, ENSG00000228350, ENSG00000228393, ENSG00000228404, ENSG00000228445, ENSG00000228481, ENSG00000228485, ENSG00000228624, ENSG00000228750, ENSG00000228782, ENSG00000228801, ENSG00000228917, ENSG00000228918, ENSG00000228933, ENSG00000229155, ENSG00000229473, ENSG00000229582, ENSG00000229652, ENSG00000229666, ENSG00000229766, ENSG00000229862, ENSG00000229931, ENSG00000229947,
ENSG00000230091, ENSG00000230124, ENSG00000230306, ENSG00000230385, ENSG00000230438, ENSG00000230530, ENSG00000230555, ENSG00000230630, ENSG00000230641, ENSG00000231154, ENSG00000231170, ENSG00000231188, ENSG00000231210, ENSG00000231294, ENSG00000231369, ENSG00000231441, ENSG00000231468, ENSG00000231566, ENSG00000231770, ENSG00000231840, ENSG00000231856, ENSG00000231920, ENSG00000232104, ENSG00000232212, ENSG00000232238,
ENSG00000232412, ENSG00000232559, ENSG00000232756, ENSG00000232787, ENSG00000233058, ENSG00000233124, ENSG00000233203, ENSG00000233211, ENSG00000233246, ENSG00000233275, ENSG00000233383, ENSG00000233396, ENSG00000233664, ENSG00000233797, ENSG00000233806, ENSG00000233825, ENSG00000233836, ENSG00000233858, ENSG00000233937, ENSG00000234062, ENSG00000234076, ENSG00000234091, ENSG00000234159, ENSG00000234193, ENSG00000234233,
ENSG00000234261, ENSG00000234283, ENSG00000234494, ENSG00000234569, ENSG00000234614, ENSG00000234678, ENSG00000234689, ENSG00000234784, ENSG00000234811, ENSG00000234997, ENSG00000235042, ENSG00000235084, ENSG00000235214, ENSG00000235420, ENSG00000235438, ENSG00000235501, ENSG00000235549, ENSG00000235685, ENSG00000235790, ENSG00000235911, ENSG00000235924, ENSG00000235944, ENSG00000236008, ENSG00000236021, ENSG00000236200,
ENSG00000236269, ENSG00000236318, ENSG00000236352, ENSG00000236514, ENSG00000236527, ENSG00000236591, ENSG00000236677, ENSG00000236750, ENSG00000236751, ENSG00000237021, ENSG00000237138, ENSG00000237298, ENSG00000237301, ENSG00000237352, ENSG00000237436, ENSG00000237728, ENSG00000237753, ENSG00000237854, ENSG00000237938, ENSG00000237945, ENSG00000238123, ENSG00000238166, ENSG00000238266, ENSG00000238279, ENSG00000238290,
ENSG00000238755, ENSG00000239332, ENSG00000239523, ENSG00000239614, ENSG00000239969, ENSG00000239985, ENSG00000240006, ENSG00000240050, ENSG00000240216, ENSG00000240790, ENSG00000240875, ENSG00000241143, ENSG00000241146, ENSG00000241362, ENSG00000241383, ENSG00000242136, ENSG00000242147, ENSG00000242162, ENSG00000242242, ENSG00000242759, ENSG00000243024, ENSG00000243193, ENSG00000243300, ENSG00000243479, ENSG00000244167,
ENSG00000244300, ENSG00000244541, ENSG00000244573, ENSG00000244619, ENSG00000244627, ENSG00000245059, ENSG00000245281, ENSG00000245322, ENSG00000245330, ENSG00000245468, ENSG00000245552, ENSG00000245694, ENSG00000245750, ENSG00000245904, ENSG00000245958, ENSG00000246263, ENSG00000246334, ENSG00000246560, ENSG00000247199, ENSG00000247324, ENSG00000247735, ENSG00000247844, ENSG00000248101, ENSG00000248128, ENSG00000248161,
ENSG00000248227, ENSG00000248275, ENSG00000248278, ENSG00000248397, ENSG00000248503, ENSG00000248538, ENSG00000248846, ENSG00000248884, ENSG00000248925, ENSG00000248986, ENSG00000248993, ENSG00000248996, ENSG00000249069, ENSG00000249085, ENSG00000249116, ENSG00000249240, ENSG00000249494, ENSG00000249519, ENSG00000249540, ENSG00000249572, ENSG00000249599, ENSG00000249650, ENSG00000249669, ENSG00000249740, ENSG00000249776,
ENSG00000249790, ENSG00000249846, ENSG00000249898, ENSG00000250061, ENSG00000250222, ENSG00000250264, ENSG00000250299, ENSG00000250599, ENSG00000250602, ENSG00000250603, ENSG00000250770, ENSG00000251107, ENSG00000251131, ENSG00000251151, ENSG00000251301, ENSG00000251396, ENSG00000251535, ENSG00000251537, ENSG00000251569, ENSG00000252139, ENSG00000252192, ENSG00000252211, ENSG00000252409, ENSG00000252787, ENSG00000253105,
ENSG00000253111, ENSG00000253125, ENSG00000253133, ENSG00000253227, ENSG00000253242, ENSG00000253266, ENSG00000253320, ENSG00000253330, ENSG00000253395, ENSG00000253481, ENSG00000253543, ENSG00000253549, ENSG00000253552, ENSG00000253582, ENSG00000253603, ENSG00000253618, ENSG00000253669, ENSG00000253702, ENSG00000253819, ENSG00000253852, ENSG00000253917, ENSG00000254170, ENSG00000254233, ENSG00000254275, ENSG00000254286,
ENSG00000254333, ENSG00000254678, ENSG00000254692, ENSG00000254732, ENSG00000254762, ENSG00000254791, ENSG00000254854, ENSG00000254871, ENSG00000254929, ENSG00000255027, ENSG00000255073, ENSG00000255104, ENSG00000255121, ENSG00000255139, ENSG00000255198, ENSG00000255234, ENSG00000255267, ENSG00000255292, ENSG00000255308, ENSG00000255427, ENSG00000255443, ENSG00000255507, ENSG00000255508, ENSG00000255513, ENSG00000255517,
ENSG00000255568, ENSG00000255606, ENSG00000255663, ENSG00000255872, ENSG00000255966, ENSG00000255968, ENSG00000255992, ENSG00000256030, ENSG00000256083, ENSG00000256176, ENSG00000256206, ENSG00000256372, ENSG00000256540, ENSG00000256566, ENSG00000256591, ENSG00000256632, ENSG00000256646, ENSG00000256825, ENSG00000256861, ENSG00000256904, ENSG00000256966, ENSG00000257052, ENSG00000257135, ENSG00000257146, ENSG00000257155,
ENSG00000257221, ENSG00000257252, ENSG00000257303, ENSG00000257341, ENSG00000257345, ENSG00000257489, ENSG00000257512, ENSG00000257649, ENSG00000257839, ENSG00000257921, ENSG00000258017, ENSG00000258086, ENSG00000258101, ENSG00000258104, ENSG00000258179, ENSG00000258186, ENSG00000258244, ENSG00000258311, ENSG00000258325, ENSG00000258380, ENSG00000258404, ENSG00000258457, ENSG00000258465, ENSG00000258469, ENSG00000258503,
ENSG00000258529, ENSG00000258531, ENSG00000258539, ENSG00000258552, ENSG00000258566, ENSG00000258633, ENSG00000258636, ENSG00000258653, ENSG00000258655, ENSG00000258674, ENSG00000258689, ENSG00000258711, ENSG00000258728, ENSG00000258790, ENSG00000258793, ENSG00000258881, ENSG00000258924, ENSG00000258957, ENSG00000258982, ENSG00000258998, ENSG00000258999, ENSG00000259023, ENSG00000259053, ENSG00000259088, ENSG00000259109,
ENSG00000259132, ENSG00000259164, ENSG00000259171, ENSG00000259242, ENSG00000259251, ENSG00000259319, ENSG00000259441, ENSG00000259467, ENSG00000259522, ENSG00000259562, ENSG00000259595, ENSG00000259641, ENSG00000259685, ENSG00000259687, ENSG00000259702, ENSG00000259712, ENSG00000259784, ENSG00000259788, ENSG00000259827, ENSG00000259867, ENSG00000259943, ENSG00000260018, ENSG00000260101, ENSG00000260173, ENSG00000260213,
ENSG00000260219, ENSG00000260233, ENSG00000260239, ENSG00000260249, ENSG00000260274, ENSG00000260285, ENSG00000260342, ENSG00000260352, ENSG00000260404, ENSG00000260430, ENSG00000260443, ENSG00000260475, ENSG00000260479, ENSG00000260493, ENSG00000260519, ENSG00000260526, ENSG00000260565, ENSG00000260572, ENSG00000260650, ENSG00000260729, ENSG00000260735, ENSG00000260742, ENSG00000260778, ENSG00000260899, ENSG00000260927,
ENSG00000261002, ENSG00000261067, ENSG00000261071, ENSG00000261147, ENSG00000261215, ENSG00000261227, ENSG00000261348, ENSG00000261420, ENSG00000261423, ENSG00000261427, ENSG00000261487, ENSG00000261553, ENSG00000261595, ENSG00000261606, ENSG00000261635, ENSG00000261717, ENSG00000261759, ENSG00000261863, ENSG00000261886, ENSG00000262001, ENSG00000262099, ENSG00000262294, ENSG00000262304, ENSG00000262481, ENSG00000262633,
ENSG00000262708, ENSG00000262879, ENSG00000263020, ENSG00000263096, ENSG00000263212, ENSG00000263293, ENSG00000263312, ENSG00000263369, ENSG00000263370, ENSG00000263551, ENSG00000263809, ENSG00000263884, ENSG00000263934, ENSG00000264187, ENSG00000264538, ENSG00000264545, ENSG00000264860, ENSG00000264914, ENSG00000264920, ENSG00000265008, ENSG00000265818, ENSG00000266302, ENSG00000266501, ENSG00000266527, ENSG00000266824,
ENSG00000266904, ENSG00000266933, ENSG00000266959, ENSG00000267001, ENSG00000267002, ENSG00000267047, ENSG00000267120, ENSG00000267140, ENSG00000267174, ENSG00000267179, ENSG00000267261, ENSG00000267278, ENSG00000267280, ENSG00000267299, ENSG00000267314, ENSG00000267318, ENSG00000267322, ENSG00000267332, ENSG00000267334, ENSG00000267340, ENSG00000267360, ENSG00000267375, ENSG00000267385, ENSG00000267395, ENSG00000267416,
ENSG00000267446, ENSG00000267472, ENSG00000267530, ENSG00000267532, ENSG00000267561, ENSG00000267598, ENSG00000267604, ENSG00000267676, ENSG00000267699, ENSG00000267737, ENSG00000267740, ENSG00000267751, ENSG00000267986, ENSG00000268061, ENSG00000268107, ENSG00000268133, ENSG00000268173, ENSG00000268186, ENSG00000268230, ENSG00000268364, ENSG00000268400, ENSG00000268643, ENSG00000268744, ENSG00000268750, ENSG00000268790,
ENSG00000268870, ENSG00000268889, ENSG00000269014, ENSG00000269026, ENSG00000269038, ENSG00000269139, ENSG00000269145, ENSG00000269188, ENSG00000269303, ENSG00000269307, ENSG00000269352, ENSG00000269388, ENSG00000269476, ENSG00000269533, ENSG00000269590, ENSG00000269622, ENSG00000269646, ENSG00000269755, ENSG00000269859, ENSG00000269961, ENSG00000270024, ENSG00000270136, ENSG00000270177, ENSG00000270330, ENSG00000270419,
ENSG00000270507, ENSG00000270562, ENSG00000270612, ENSG00000270694, ENSG00000270761, ENSG00000270954, ENSG00000271002, ENSG00000271040, ENSG00000271099, ENSG00000271119, ENSG00000271200, ENSG00000271335, ENSG00000271361, ENSG00000271380, ENSG00000271443, ENSG00000271631, ENSG00000271714, ENSG00000271741, ENSG00000271855, ENSG00000271888, ENSG00000271938, ENSG00000271949, ENSG00000271991, ENSG00000272081, ENSG00000272086,
ENSG00000272145, ENSG00000272146, ENSG00000272172, ENSG00000272192, ENSG00000272259, ENSG00000272273, ENSG00000272274, ENSG00000272277, ENSG00000272438, ENSG00000272459, ENSG00000272523, ENSG00000272524, ENSG00000272562, ENSG00000272617, ENSG00000272645, ENSG00000272647, ENSG00000272657, ENSG00000272662, ENSG00000272663, ENSG00000272677, ENSG00000272679, ENSG00000272721, ENSG00000272734, ENSG00000272741, ENSG00000272772,
ENSG00000272822, ENSG00000272869, ENSG00000272888, ENSG00000272896, ENSG00000272916, ENSG00000272933, ENSG00000272969, ENSG00000272980, ENSG00000273004, ENSG00000273015, ENSG00000273049, ENSG00000273084, ENSG00000273155, ENSG00000273249, ENSG00000273269, ENSG00000273270, ENSG00000273297, ENSG00000273345, ENSG00000273432, ENSG00000273509, ENSG00000273512, ENSG00000273541, ENSG00000273654, ENSG00000273674, ENSG00000273677,
ENSG00000273782, ENSG00000273796, ENSG00000274086, ENSG00000274293, ENSG00000274322, ENSG00000274430, ENSG00000274732, ENSG00000274760, ENSG00000274836, ENSG00000274874, ENSG00000274922, ENSG00000275001, ENSG00000275103, ENSG00000275198, ENSG00000275294, ENSG00000275674, ENSG00000275981, ENSG00000276116, ENSG00000276528, ENSG00000276576, ENSG00000276784, ENSG00000276991, ENSG00000277013, ENSG00000277056, ENSG00000277108,
ENSG00000277142, ENSG00000277460, ENSG00000277563, ENSG00000277602, ENSG00000277653, ENSG00000277718, ENSG00000277782, ENSG00000277830, ENSG00000277981, ENSG00000278013, ENSG00000278045, ENSG00000278050, ENSG00000278144, ENSG00000278324, ENSG00000278388, ENSG00000278822, ENSG00000278922, ENSG00000278952, ENSG00000279015, ENSG00000279022, ENSG00000279029, ENSG00000279086, ENSG00000279140, ENSG00000279243, ENSG00000279257,
ENSG00000279259, ENSG00000279275, ENSG00000279306, ENSG00000279322, ENSG00000279362, ENSG00000279378, ENSG00000279407, ENSG00000279430, ENSG00000279450, ENSG00000279491, ENSG00000279536, ENSG00000279569, ENSG00000279576, ENSG00000279590, ENSG00000279601, ENSG00000279605, ENSG00000279613, ENSG00000279619, ENSG00000279629, ENSG00000279691, ENSG00000279742, ENSG00000279753, ENSG00000279796, ENSG00000279799, ENSG00000279859,
ENSG00000279865, ENSG00000279879, ENSG00000279886, ENSG00000279901, ENSG00000279939, ENSG00000279962, ENSG00000279988, ENSG00000279993, ENSG00000280003, ENSG00000280046, ENSG00000280060, ENSG00000280122, ENSG00000280138, ENSG00000280151, ENSG00000280161, ENSG00000280186, ENSG00000280187, ENSG00000280212, ENSG00000280217, ENSG00000280247, ENSG00000280265, ENSG00000280302, ENSG00000280303, ENSG00000280311, ENSG00000280362,
ENSG00000280365, ENSG00000280426, ENSG00000280435, ENSG00000280530, ENSG00000280607, ENSG00000280671, ENSG00000280734, ENSG00000280893, ENSG00000280904, ENSG00000280987, ENSG00000281010, ENSG00000281039, ENSG00000281162, ENSG00000281205, ENSG00000281501, ENSG00000281566, ENSG00000281676, ENSG00000282278, ENSG00000282682, ENSG00000282827, ENSG00000282836, ENSG00000282840, ENSG00000282870, ENSG00000282988, ENSG00000283000,
ENSG00000283108, ENSG00000283143, ENSG00000283156, ENSG00000283189, ENSG00000283208, ENSG00000283234, ENSG00000283265, ENSG00000283299, ENSG00000283549, ENSG00000283563, ENSG00000283619, ENSG00000283635, ENSG00000283663, ENTPD1-AS1, ENTPD3-AS1, ENTPD5, ENY2, EOLA1, EOLA1-DT, EOLA2, EOLA2-DT, EP300, EP400, EP400P1, EPB41L2,
EPB41L4A, EPB41L4B, EPB42, EPC1, EPC1-AS1, EPCIP-AS1, EPG5, EPHA1, EPHA10, EPHA2, EPHA5, EPHA5-AS1, EPHB2, EPHB3, EPHB4, EPIC1, EPM2A, EPM2A-DT, EPN1, EPN2, EPN3, EPOR, EPRS1, EPS15, EPS15L1,
EPS8, EPS8L1, ERAP1, ERBB2, ERBB3, ERBB4, ERBIN, ERC1, ERC2, ERCC1, ERCC2, ERCC5, ERCC6L2, ERCC6L2-AS1, ERF, ERFE, ERG28, ERGIC1, ERGIC2, ERH, ERI1, ERI2, ERI3, ERICH6, ERICH6-AS1,
ERLEC1, ERLIN2, ERLN, ERLNC1, ERMAP, ERMARD, ERN1, ERO1B, ERP27, ERP29, ERP44, ERRFI1, ERVK3-1, ERVW-1, ESCO1, ESCO2, ESF1, ESPL1, ESPN, ESR1, ESR2, ESRP1, ESRP2, ESRRA, ESRRG,
ESS2, ESYT1, ESYT2, ETF1, ETFA, ETFB, ETFBKMT, ETFDH, ETFRF1, ETNK1, ETNK1-DT, ETNK2, ETS1, ETV2, ETV3, ETV4, ETV5, ETV6, EVA1A-AS, EVA1C, EVI5L, EVL, EVPL, EWSR1, EXD3,
EXOC2, EXOC3, EXOC4, EXOC5, EXOC6B, EXOC7, EXOC8, EXOSC10, EXOSC3, EXOSC4, EXOSC6, EXOSC8, EXT1, EXTL2, EYA2, EZH1, EZR, F8, FA2H, FAABTP, FAAH, FAAP100, FAAP20, FAAP24, FABP5P3,
FADD, FADS1, FADS2, FADS3, FAF1, FAF2, FAHD1, FAM107B, FAM110A, FAM110C, FAM114A1, FAM114A2, FAM120AOS, FAM120B, FAM120C, FAM131B-AS2, FAM133B, FAM135A, FAM13A, FAM149B1, FAM151B, FAM151B-DT, FAM156A, FAM161A, FAM167B,
FAM168A, FAM169A, FAM171A1, FAM174B, FAM185A, FAM186A, FAM187A, FAM193A, FAM193B, FAM199X, FAM204A, FAM20B, FAM216A, FAM217B, FAM219A, FAM220A, FAM222A, FAM222B, FAM227A, FAM227B, FAM228B, FAM229B, FAM234A, FAM234B, FAM32A,
FAM3B, FAM3C, FAM43A, FAM47E, FAM47E-STBD1, FAM50B, FAM53B, FAM66B, FAM76A, FAM76B, FAM81A, FAM86B1, FAM86B2, FAM86B3P, FAM86C1P, FAM86C2P, FAM86DP, FAM86EP, FAM86FP, FAM86GP, FAM86HP, FAM86JP, FAM86KP, FAM8A1, FAM91A1,
FAM9A, FAN1, FANCB, FANCD2OS, FANCE, FANCI, FANCL, FANCM, FANK1, FAP, FAR1, FARP1, FARS2, FARSA, FASN, FASTKD1, FASTKD2, FASTKD4, FASTKD5, FAT1, FAU, FBF1, FBH1, FBN2, FBN3,
FBRS, FBXL12, FBXL13, FBXL14, FBXL18, FBXL19, FBXL19-AS1, FBXL2, FBXL5, FBXL8, FBXL9P, FBXO11, FBXO15, FBXO16, FBXO17, FBXO2, FBXO24, FBXO27, FBXO30, FBXO31, FBXO33, FBXO34, FBXO34-AS1, FBXO36, FBXO38,
FBXO42, FBXO44, FBXO45, FBXO46, FBXO48, FBXO8, FBXW11, FBXW7, FBXW8, FBXW9, FCF1, FCHO1, FCHO2, FCHSD2, FCSK, FDFT1, FDX1, FDXACB1, FECH, FEM1A, FEM1B, FEN1, FENDRR, FER, FER1L4,
FERMT2, FFAR2, FGD3, FGD4, FGD5, FGD5-AS1, FGD6, FGF1, FGF5, FGFR1, FGFR1OP2, FGFR3, FGFRL1, FGGY, FHAD1, FHDC1, FHIP1A, FHIP1A-DT, FHIP1B, FHIP2A, FHIT, FHL1, FHL1P1, FHL2, FHL3,
FICD, FILIP1, FILIP1L, FIP1L1, FIRRE, FIS1, FIZ1, FJX1, FKBP10, FKBP14, FKBP1A, FKBP1B, FKBP2, FKBP3, FKBP4, FKBP9, FKBPL, FLACC1, FLAD1, FLCN, FLG-AS1, FLII, FLJ13224, FLJ30679, FLJ33534,
FLNA, FLNB, FLNB-AS1, FLOT1, FLVCR2, FLYWCH2, FMC1, FMC1-LUC7L2, FMN1, FMNL2, FMNL3, FMO4, FMO5, FMO9P, FMR1, FNBP1, FNBP1L, FNBP4, FNDC3A, FNDC3B, FNIP2, FNTA, FNTB, FO704657.1, FOLR1,
FOS, FOSB, FOSL1, FOSL2, FOSL2-AS1, FOXA1, FOXA3, FOXC1, FOXD3, FOXD3-AS1, FOXF1, FOXJ1, FOXJ3, FOXK1, FOXN2, FOXN3, FOXN3-AS1, FOXO1, FOXO3, FOXO4, FOXP1, FOXP2, FOXP4, FOXP4-AS1, FOXRED1,
FPGS, FPGT, FPGT-TNNI3K, FPR1, FRA10AC1, FRAT1, FRAT2, FREM2, FRG1, FRG1-DT, FRG1BP, FRG1HP, FRG1JP, FRK, FRMD1, FRMD4B, FRMD5, FRMD6, FRRS1, FRS2, FRS3, FSCN1, FSD1L, FSIP1, FSTL3,
FTH1, FTLP10, FTO, FTSJ1, FUBP1, FUBP3, FUNDC2, FURIN, FUS, FUT8, FUZ, FXR1, FXR2, FXYD1, FXYD3, FXYD5, FXYD6-AS1, FXYD7, FYCO1, FYN, FZD1, FZD5, FZD6, FZD7, FZD9,
FZR1, G3BP1, G3BP2, G6PC3, GAB1, GAB2, GABARAP, GABARAPL1, GABARAPL2, GABPA, GABRE, GADD45B, GADD45G, GADD45GIP1, GALC, GALK2, GALM, GALNS, GALNT10, GALNT11, GALNT12, GALNT16, GALNT18, GALNT2, GALNT3,
GALNT9, GALNTL6, GALT, GAN, GAPDH, GAPVD1, GAR1, GAR1-DT, GAREM1, GARIN5B, GARNL3, GART, GAS2L1, GAS5, GAS7, GASK1B-AS1, GATA2, GATA3, GATA3-AS1, GATA4, GATA6, GATA6-AS1, GATAD1, GATAD2A, GATAD2B,
GATB, GATC, GBA1, GBA2, GBE1, GBF1, GBP2, GBP5, GCC2, GCC2-AS1, GCFC2, GCLC, GCLM, GCNT2, GCNT3, GCOM1, GCSH, GDE1, GDF15, GDF5, GDF9, GDI2, GDPD5, GDPGP1, GEMIN5,
GEMIN6, GEMIN7, GEMIN8, GET3, GET4, GFER, GFI1B, GFM2, GFOD1, GFPT1, GFPT2, GFRA2, GFUS, GGA1, GGA3, GGACT, GGCTP1, GGH, GGNBP2, GGT1, GGT6, GGT7, GID4, GID8, GIGYF2,
GIHCG, GIN1, GINS4, GIPC1, GIPC2, GIPR, GIT1, GJB3, GK, GLA, GLB1, GLB1L2, GLCCI1, GLCE, GLDC, GLDN, GLG1, GLI1, GLI2, GLI3, GLIPR1L1, GLIPR2, GLIS2, GLIS3, GLIS3-AS1,
GLOD5, GLRX2, GLRX3, GLRX5, GLT8D1, GLTP, GLUD1, GLUD1P3, GLYATL1-AS1, GM2A, GMCL1, GMFB, GMFG, GMPPA, GMPPB, GMPR2, GNA12, GNA13, GNA15-DT, GNAI1, GNAI2, GNAQ, GNAS, GNB1, GNB1-DT,
GNB2, GNB4, GNG3, GNG5, GNG7, GNL1, GNL2, GNL3, GNL3L, GNPNAT1, GNPTG, GNS, GOLGA1, GOLGA3, GOLGA5, GOLGA8B, GOLGB1, GOLIM4, GOLM1, GOLM2, GOLPH3, GOLT1A, GON4L, GORASP2, GOSR1,
GOSR2, GPAA1, GPAM, GPANK1, GPAT3, GPAT4, GPATCH1, GPATCH2, GPATCH3, GPATCH4, GPBP1, GPBP1L1, GPC1, GPC1-AS1, GPC4, GPCPD1, GPD1L, GPD2, GPHN, GPHRB, GPI, GPKOW, GPN1, GPN3, GPNMB,
GPR107, GPR108, GPR137, GPR146, GPR155, GPR157, GPR160, GPR162, GPR17, GPR173, GPR180, GPR19, GPR3, GPR37, GPR39, GPR78, GPRC5A, GPRC5D-AS1, GPRIN1, GPSM1, GPSM3, GPT2, GPX8, GRAMD1A, GRAMD1C,
GRAMD2B, GRAMD4, GRAP2, GRB14, GRB2, GRB7, GREB1, GREB1L, GREB1L-DT, GRHL1, GRHL2, GRHL2-DT, GRID1-AS2, GRIK4, GRIN1, GRIN2A, GRIN3B, GRINA, GRIPAP1, GRK4, GRK5, GRK6, GRM1, GRPEL1, GRPEL2,
GRTP1, GRWD1, GSE1, GSEC, GSK3A, GSK3B, GSK3B-DT, GSN, GSPT1, GSS, GSTA4, GSTCD, GSTO2, GSTP1, GSTZ1, GTF2A1, GTF2A1-AS1, GTF2A2, GTF2B, GTF2E2, GTF2F1, GTF2F2, GTF2H1, GTF2H3, GTF2H4,
GTF2I, GTF2IP12, GTF2IP4, GTF2IRD1, GTF2IRD1P1, GTF3C1, GTF3C2, GTF3C2-AS2, GTF3C3, GTF3C5, GTF3C6, GTPBP1, GTPBP2, GTPBP3, GTPBP6, GUCD1, GUK1, GULP1, GUSB, GUSBP1, GUSBP11, GVQW3, GXYLT1, GYS1, H1-2,
H1-9P, H2AC20, H2AC21, H2AC7, H2AL3, H2AX, H2AZ1, H2AZ2, H2AZ2-DT, H2BC21, H2BC7, H3-3A, H3-3B, H3C6, H3C9P, H4C11, H4C12, H4C16, H4C2, H4C4, H4C8, H6PD, HABP4, HACD1, HACD2,
HACE1, HADHA, HADHB, HAGH, HAGHL, HAP1, HAPLN1, HAPSTR1, HARBI1, HASPIN, HAT1, HAUS1, HAUS4, HAUS6, HAUS8, HBB, HBEGF, HBP1, HBS1L, HCCS, HCCS-DT, HCFC1, HCFC1R1, HCG15, HCG25,
HCG27, HCG9, HCP5, HCST, HDAC1, HDAC2, HDAC5, HDAC6, HDAC7, HDAC8, HDAC9, HDGF, HDHD2, HDHD5, HDHD5-AS1, HDIP1, HDLBP, HEATR4, HEATR5A, HEATR5A-DT, HEATR6, HEBP1, HEBP2, HECA, HECTD1,
HEG1, HELLS, HELQ, HELZ, HEMK1, HEPACAM2, HERC1, HERC3, HERC5, HERPUD1, HERPUD2, HERPUD2-AS1, HES1, HES4, HEXA, HEXA-AS1, HEXD, HEXIM1, HEXIM2, HEXIM2-AS2, HEY1, HEY2, HEY2-AS1, HEYL, HGD,
HGS, HGSNAT, HHAT, HHLA2, HIBADH, HIBCH, HIC1, HIF1A-AS3, HIF1AN, HIGD1AP13, HIGD2B, HIKESHI, HIP1, HIPK1, HIPK1-AS1, HIPK2, HIPK3, HIRA, HIVEP1, HIVEP2, HIVEP3, HLA-DMA, HLA-DRB6, HLA-V, HLCS,
HM13, HM13-AS1, HMBOX1, HMCES, HMCN1, HMG20A, HMG20B, HMGA2, HMGA2-AS1, HMGB1, HMGB1P50, HMGB2, HMGB3, HMGCL, HMGCR, HMGCS1, HMGN1, HMGN2, HMGXB3, HMOX2, HNF1A-AS1, HNF4G, HNMT, HNRNPA0, HNRNPA2B1,
HNRNPAB, HNRNPC, HNRNPCP6, HNRNPD, HNRNPDL, HNRNPF, HNRNPH2, HNRNPH3, HNRNPK, HNRNPL, HNRNPLL, HNRNPM, HNRNPR, HNRNPU, HNRNPUL1, HNRNPUL2, HNRNPUL2-BSCL2, HOMER1, HOMER2, HOMEZ, HOOK1, HOOK2, HOPX, HOTAIRM1, HOXA1,
HOXA4, HOXA5, HOXA6, HOXA9, HOXC-AS2, HOXC10, HOXC5, HOXC6, HP1BP3, HPCAL1, HPD, HPF1, HPN, HPS5, HR, HRAS, HRAT17, HRCT1, HRH1, HROB, HS1BP3, HS1BP3-IT1, HS2ST1, HS6ST3, HSBP1,
HSD11B1, HSD11B1L, HSD17B11, HSD17B12, HSD17B4, HSDL1, HSF1, HSP90AA1, HSP90AB1, HSP90B1, HSPA12A, HSPA1A, HSPA1B, HSPA1L, HSPA4, HSPA4L, HSPA5, HSPA5-DT, HSPA6, HSPA8, HSPA9, HSPB1, HSPB2, HSPB2-C11orf52, HSPB3,
HSPB6, HSPBAP1, HSPD1, HSPE1, HSPE1-MOB4, HSPG2, HSPH1, HTATSF1, HTD2, HTR3A, HTR5A, HTRA2, HTT, HTT-AS, HUS1, HUWE1, HYAL2, HYAL3, HYCC1, HYDIN, HYKK, HYOU1, IARS2, IBA57, IBA57-DT,
IBTK, ICE1, ICMT, ICMT-DT, ID1, ID2, ID2-AS1, ID3, IDE, IDH1, IDH2, IDH3A, IDH3G, IER2, IER3, IER5L, IFFO1, IFI27, IFI6, IFNGR1, IFNL1, IFRD1, IFRD2, IFT122, IFT140,
IFT172, IFT20, IFT25, IFT38, IFT43, IFT46, IFT52, IFT54, IFT74, IFT74-AS1, IFT80, IFT81, IFT88, IFTAP, IGF1R, IGF2BP1, IGF2BP2, IGF2BP3, IGF2R, IGFBP5, IGFBP6, IGFL2-AS1, IGFL4, IGHE, IGHMBP2,
IGHV1-24, IGKV6D-41, IGSF1, IGSF11, IGSF8, IGSF9, IKBKE, IKBKG, IKZF5, IL10RB, IL13RA1, IL17RE, IL1B, IL20RA, IL23A, IL36RN, IL4I1, ILF2, ILF3, ILF3-DT, ILK, ILRUN, IMMP2L, IMP3, IMPA2
